Organism: Mus musculus
Source: Gene Ontology annotations
Aspect: biological process
Evidence codes: IMP mutant phenotype

Genes annotated directly (1):
- Htr2c (5-hydroxytryptamine (serotonin) receptor 2C): involved in, IMP PMID:17451451; IMP PMID:17596444

Further genes annotated to more specific terms (4):
- Apln (apelin)
- Clcf1 (cardiotrophin-like cytokine factor 1)
- Ecrg4 (ECRG4 augurin precursor)
- Tnfsf11 (tumor necrosis factor (ligand) superfamily, member 11)

GO term: regulation of corticotropin-releasing hormone secretion
Any process that modulates the frequency, rate or extent of corticotropin-releasing hormone secretion.
Identifier: GO:0043397
Synonyms: regulation of corticotropin-releasing factor secretion; regulation of CRF secretion; regulation of CRH secretion
Parent terms: is a regulation of peptide hormone secretion
Regulates: regulates corticotropin-releasing hormone secretion
Child terms with annotated genes: positive regulation of corticotropin-releasing hormone secretion (4)
